Organism: Candida parapsilosis CDC317
Source: Gene Ontology annotations
Aspect: biological process
Evidence codes: IEA electronic annotation

Genes annotated directly (1):
- MSS51 (Mss51p): acts upstream of or within, IEA

GO term: mitochondrial respiratory chain complex III assembly
The aggregation, arrangement and bonding together of a set of components to form the cytochrome bc(1) complex (also known as ubiquinol-cytochrome c reductase), in the mitochondrial inner membrane.
Identifier: GO:0034551
Synonyms: mitochondrial cytochrome bc(1) complex assembly
Parent terms: is a respiratory chain complex III assembly; is a mitochondrial respiratory chain complex assembly
